retinitis pigmentosa 58
Rattus norvegicus, Rat Genome Database disease ontology annotations

A retinitis pigmentosa that has material basis in mutation in the ZNF513 gene on chromosome 2p23.

Identifier: DOID:0110362
Synonyms: RP58; ZNF513-RELATED CONDITION
Parent terms: is a retinitis pigmentosa
Evidence codes: ISO sequence orthology

Genes annotated directly (1):
- Zfp513 (zinc finger protein 513): ISO from OMIM; ISO from ClinVar PMID:20227676
